Organism: Rattus norvegicus
Source: Rat Genome Database disease ontology annotations
Evidence codes: ISO sequence orthology

Genes annotated directly (19):
- Ache (acetylcholinesterase): ISO from CTD PMID:23047022
- Adipoq (adiponectin, C1Q and collagen domain containing): ISO PMID:22935190
- Apcs (amyloid P component, serum): ISO PMID:12015594
- Apoe (apolipoprotein E): ISO from CTD PMID:15993987
- App (amyloid beta precursor protein): ISO from CTD PMID:23541064
- Cacna1c (calcium voltage-gated channel subunit alpha1 C): ISO from ClinVar PMID:25741868
- Csf1 (colony stimulating factor 1): ISO PMID:12038073
- Gars1 (glycyl-tRNA synthetase 1): ISO from ClinVar PMID:25741868
- Gnb4 (G protein subunit beta 4): ISO from ClinVar PMID:25741868
- Got1 (glutamic-oxaloacetic transaminase 1): treatment, ISO PMID:28390893
- Psen1 (presenilin 1): ISO from CTD PMID:23541064
- Rapgef3 (Rap guanine nucleotide exchange factor 3): ISO PMID:24721545
- Serpine1 (serpin family E member 1): susceptibility, ISO PMID:23052617
- Tmpo (thymopoietin): ISO from ClinVar PMID:23861362
- Tnf (tumor necrosis factor): ISO PMID:14613268
- Tnfrsf1a (TNF receptor superfamily member 1A): ISO PMID:14613268
- Trem1 (triggering receptor expressed on myeloid cells 1): ISO PMID:31474164
- Ttr (transthyretin): ISO from ClinVar PMID:10211412; ISO PMID:15536615; ISO from CTD PMID:25595224
- Zdhhc13 (zDHHC palmitoyltransferase 13): ISO from CTD PMID:20548961

Further genes annotated to more specific terms (29):
Aqp4, Ret, Gsn, Mmp2, Lyz2, F10, F2, Mmp1, Nlrp3, Ccr1, Mmp3, Osmr, Pkp2, Itm2b, Apoa1, Gpnmb, Clu, Aoc3, Olr1, Il1rn, Il31ra, Pola1, Dusp1, Cst3, Tgfbi,
Tacstd2, Cfhr1, Fga, Mme

Disease: amyloidosis
A disease of metabolism that is characterized by extracellular tissue deposition of mis-folded amyloid fibrils built up by twisted protofilaments, deposited in the spaces between the cells of vital organs, causing disruption of organ tissue structure and function. These deposits may result in a wide range of clinical manifestations depending upon their type, location, and the amount of deposition.
Identifier: DOID:9120
Synonyms: amyloid disease; amyloidoses
Parent terms: is a Proteostasis Deficiencies
Child terms with annotated genes: Muckle-Wells syndrome (2); immunoglobulin light chain amyloidosis (3); cardiac amyloidosis (2); Familial Amyloidosis (21); Amyloid Neuropathies (12); amyloidoma (3); cerebral amyloid angiopathy (12)
